inclusion body myopathy with early-onset Paget disease of bone with or without frontotemporal dementia 2
Homo sapiens, Rat Genome Database disease ontology annotations

An inclusion body myopathy with Paget disease of bone and frontotemporal dementia that has material basis in heterozygous mutation in HNRPA2B1 on 7p15.2.

Identifier: DOID:0111384
Synonyms: IBMPFD2; Inclusion Body Myopathy with Early-Onset Paget Disease with or without Frontotemporal Dementia 2; MSP2; multisystem proteinopathy 2
Parent terms: is a autosomal dominant disease; is a inclusion body myopathy with Paget disease of bone and frontotemporal dementia
Evidence codes: IAGP association of genotype and phenotype

Genes annotated directly (1):
- HNRNPA2B1 (heterogeneous nuclear ribonucleoprotein A2/B1): IAGP from ClinVar; IAGP from OMIM; IAGP from ClinVar PMID:16199547; 5 more
